microRNA set: ventral spinal cord interneuron fate determination (GO:0060580)
Species: Mus musculus
Database: miEAA, GO Annotations indirect mature

microRNAs (2):
mmu-miR-369-3p, mmu-miR-374b-5p
